# non-syndromic X-linked intellectual disability 1

Organism: Xenopus tropicalis
Source: Alliance of Genome Resources disease annotations
Evidence codes: IEA electronic annotation

A non-syndromic X-linked intellectual disability characterized by moderate to severe intellectual disability in males and varying levels of intellectual disability in females that has material basis in hemizygous or heterozygous mutation in the IQSEC2 gene on chromosome Xp11.22.

Associated genes (3):
- alx1 (ALX homeobox 1): implicated via orthology, IEA based on alr-1 (Cel)
- alx4 (ALX homeobox 4): implicated via orthology, IEA based on alr-1 (Cel)
- iqsec2 (IQ motif and Sec7 domain 2): implicated via orthology, IEA based on IQSEC2 (Hsa)

Identifier: DOID:0112038
Synonyms: INTELLECTUAL DISABILITY, X-LINKED 1; MRX; MRX1; MRX18; MRX78; XLID1
Parent terms: is a non-syndromic X-linked intellectual disability; is a X-linked dominant disease
